Aplasia/Hypoplasia of the nipples
Homo sapiens, Human Phenotype Ontology gene annotations

Identifier: HP:0006709
Synonyms: Absent/rudimentary nipples; Absent/small nipples; Absent/underdeveloped nipples; Nipples absent or rudimentary
Parent terms: is a Abnormal nipple morphology
Child terms with annotated genes: Hypoplastic nipples (43); Absent nipple (14)

Genes with this phenotype in their diseases (21):
- FIG4 (FIG4 phosphoinositide 5-phosphatase): Yunis-Varon syndrome (ORPHA:3472, frequent)
- PIGG (phosphatidylinositol glycan anchor biosynthesis class G (EMM blood group)): Wolf-Hirschhorn syndrome (ORPHA:280, occasional)
- WASHC5 (WASH complex subunit 5): 3C syndrome (ORPHA:7, occasional)
- CTBP1 (C-terminal binding protein 1): Wolf-Hirschhorn syndrome (ORPHA:280, occasional)
- CPLX1 (complexin 1): Wolf-Hirschhorn syndrome (ORPHA:280, occasional)
- VAC14 (VAC14 component of PIKFYVE complex): Yunis-Varon syndrome (ORPHA:3472, frequent)
- KCTD1 (potassium channel tetramerization domain containing 1): scalp-ear-nipple syndrome (OMIM:181270, 21/26); Scalp-ear-nipple syndrome (ORPHA:2036, very frequent)
- VPS35L (VPS35 endosomal protein sorting factor like): 3C syndrome (ORPHA:7, occasional)
- TP63 (tumor protein p63): EEC syndrome (ORPHA:1896, occasional)
- PIGN (phosphatidylinositol glycan anchor biosynthesis class N): Fryns syndrome (ORPHA:2059, very frequent)
- EFNB1 (ephrin B1): Craniofrontonasal dysplasia (ORPHA:1520, occasional)
- NELFA (negative elongation factor complex member A): Wolf-Hirschhorn syndrome (ORPHA:280, occasional)
- NSD2 (nuclear receptor binding SET domain protein 2): Wolf-Hirschhorn syndrome (ORPHA:280, occasional)
- DPYSL5 (dihydropyrimidinase like 5): 3C syndrome (ORPHA:7, occasional)
- PIGL (phosphatidylinositol glycan anchor biosynthesis class L): CHIME syndrome (ORPHA:3474, very frequent)
- TWIST2 (twist family bHLH transcription factor 2): Ablepharon macrostomia syndrome (ORPHA:920, frequent)
- WNT3 (Wnt family member 3): Tetraamelia-multiple malformations syndrome (ORPHA:3301, frequent)
- TBX4 (T-box transcription factor 4): Tetraamelia-multiple malformations syndrome (ORPHA:3301, frequent)
- CCDC22 (CCC complex scaffolding subunit CCDC22): 3C syndrome (ORPHA:7, occasional)
- RSPO2 (R-spondin 2): Tetraamelia-multiple malformations syndrome (ORPHA:3301, frequent)
- LETM1 (leucine zipper and EF-hand containing transmembrane protein 1): Wolf-Hirschhorn syndrome (ORPHA:280, occasional)

Further genes annotated to more specific terms (42):
ALG9, ANTXR1, BRD4, CCDC47, CDH11, CHRNG, DLK1, EDA, EDARADD, FAT4, GNE, HDAC8, IKBKG, IKZF2, KDM6A, KDM6B, KIF15, KMT2D, KRT10, LEF1, MAU2, MEG3, MEGF8, MGAT2, NIPBL,
NKX2-5, NSD1, PEX2, PORCN, PTPRF, RAD21, RTL1, SETBP1, SLC25A24, SMC1A, SMC3, TBX3, TOP2B, TUBB, UBR1, USP9X, WNT7A
